Organism: Homo sapiens
Source: miEAA, NPInter mature

microRNAs (16):
- hsa-miR-4314
- hsa-miR-3133
- hsa-miR-616-3p
- hsa-miR-760
- hsa-miR-138-2-3p
- hsa-miR-205-3p
- hsa-miR-548t-5p
- hsa-miR-3119
- hsa-miR-373-3p
- hsa-miR-570-3p
- hsa-miR-330-3p
- hsa-miR-2861
- hsa-miR-186-3p
- hsa-miR-4283
- hsa-miR-326
- hsa-miR-607

microRNA set: PSMB3
